Organism: Macaca mulatta
Source: Gene Ontology annotations
Aspect: biological process
Evidence codes: IEA electronic annotation

Genes annotated directly (1):
- SHARPIN (SHANK associated RH domain interactor): involved in, IEA

Further genes annotated to more specific terms (3):
SLAMF1, TNFAIP3, TREM2

GO term: regulation of CD40 signaling pathway
Any process that modulates the frequency, rate or extent of signaling via the CD40 signaling pathway.
Identifier: GO:2000348
Synonyms: regulation of CD40 signalling pathway
Parent terms: is a regulation of signal transduction
Regulates: regulates CD40 signaling pathway
Child terms with annotated genes: negative regulation of CD40 signaling pathway (2); positive regulation of CD40 signaling pathway (1)
